GO term: myeloid cell homeostasis
Species: Gallus gallus
Database: Gene Ontology annotations
Description: The process of regulating the proliferation and elimination of myeloid cells such that the total number of myeloid cells within a whole or part of an organism is stable over time in the absence of an outside stimulus.
Identifier: GO:0002262
Parent terms: is a immune system process; is a homeostasis of number of cells
Child terms with annotated genes: neutrophil homeostasis (4); mast cell homeostasis (1); erythrocyte homeostasis (40); monocyte homeostasis (1)
Aspect: biological process
Evidence codes: IEA electronic annotation

Genes annotated directly (2):
- NCKAP1L (NCK associated protein 1 like): involved in, IEA
- SH2B3 (SH2B adaptor protein 3): involved in, IEA

Further genes annotated to more specific terms (42):
BAP1, DYRK3, MYB, LYAR, ABCB10, HBE, SLC25A38, MED1, BCL6, UBA5, ANXA1, KCNQ1, KIT, SLC25A40, RACGAP1, HBAD, HMOX1, HSPA9, CDK5RAP3, RPS24, KMT2E, HBE1, ZFPM1, JAK2, FAM210B,
XKR8, MTHFD1, IKZF1, HBA1, SERPINB10B, HBB, DMTN, HBZ, MFHAS1, UFL1, ACE, SLC15A4, HBBR, HEATR3, NEMP1, TATDN3, CDIN1
